# Acanthamoeba Keratitis

Organism: Homo sapiens
Source: Rat Genome Database disease ontology annotations
Evidence codes: ISO sequence orthology

Infection of the cornea by an ameboid protozoan which may cause corneal ulceration leading to blindness.

Genes annotated directly (1):
- TLR4 (toll like receptor 4): ISO PMID:21155840

Identifier: DOID:9001552
Synonyms: Acanthamoeba Keratitides
Parent terms: is a keratitis; is a Parasitic Eye Infections; is a amebiasis
